adenine salvage
Dictyostelium discoideum, Gene Ontology annotations

Any process that generates adenine, 6-aminopurine, from derivatives of it without de novo synthesis.

Identifier: GO:0006168
Synonyms: adenine salvage pathway
Parent terms: is a purine nucleobase salvage; is a adenine biosynthetic process
Aspect: biological process
Evidence codes: ISS sequence or structural similarity

Genes annotated directly (1):
- aprt (adenine phosphoribosyltransferase): acts upstream of or within, ISS
